Organism: Homo sapiens
Source: DGIdb

Targets (4):
- BRD2 (bromodomain containing 2): inhibitor; GuideToPharmacology
- BRD3 (bromodomain containing 3): inhibitor; GuideToPharmacology
- BRD4 (bromodomain containing 4): inhibitor; GuideToPharmacology
- VHL (von Hippel-Lindau tumor suppressor): JAX-CKB

Compound: ARV-771
